Organism: Rattus norvegicus
Source: Rat Genome Database disease ontology annotations
Evidence codes: ISO sequence orthology

Genes annotated directly (1):
- Lins1 (lines homolog 1): ISO from OMIM; ISO from ClinVar PMID:21937992

Disease: autosomal recessive intellectual developmental disorder 27
An autosomal recessive intellectual developmental disorder that has material basis in homozygous mutation in the LINS gene (LINS1) on chromosome 15q26.
Identifier: DOID:0081193
Synonyms: INTELLECTUAL DISABILITY, AUTOSOMAL RECESSIVE 27; LINS1-related condition; mental retardation, autosomal recessive 27; MRT27
Parent terms: is a autosomal recessive intellectual developmental disorder
